Organism: Homo sapiens
Source: Enrichr library HuBMAP ASCTplusB augmented 2022
Set type: marker genes of a cell type
Resource: https://hubmapconsortium.github.io/ccf-asct-reporter/

Genes (103):
FOXJ1, ZMYND10, CFAP77, MDH2, CFAP91, DRC1, CYP4B1, UQCRC1, SNTN, DYDC2, CIBAR2, CFAP100, ZBBX, SRD5A2, SCGB1A1, ADRM1, FARSA, CFAP52, TSPAN1, PUF60, FAM81B, SPAG17, RSPH4A, ANKRD66, SCGB3A1,
DNAI1, PRDX5, C11orf97, VWA3B, SSNA1, GAS2L2, CFAP144, SCNN1B, CFAP61, CFAP95, SPAG6, TMEM125, PSMD4, CAPN13, CD164L2, CFAP65, BPIFB1, TUBB4B, AGR3, ATP5F1B, MAP3K19, CDC37, CAPS, CCDC60, TEKT2,
CAPSL, DNAH12, CFAP126, AKAP14, SMIM22, RUVBL2, PSMC5, STOML3, PRR29, TUBA1B, DRC7, DNAH9, DYNLRB2, C1orf87, SPMIP6, ALOX15, DNAAF1, TPPP3, FOLR1, SLC44A4, MS4A8, UBXN10, TEKT1, PGAM1, MRPL28,
C6orf118, FAM216B, CIMIP1, CRACDL, CFAP276, CR392000.1, PTPRT, SCNN1A, WFDC2, LRRC10B, SCGB2A1, CAPN8, VWA3A, STIP1, CYP4X1, EIF5A, LDLRAD1, DNAI2, PRR15L, MORN5, CFAP43, SAXO2, RIIAD1, MRPL37, CFAP73,
RSPH1, CFAP90, CIMAP3

Set: Ciliated Columnar Cell Of Tracheobronchial tree - Respiratory System
